Signaling: heteromeric G protein: G alpha subunit
Caenorhabditis elegans, WormCat

Genes (22):
- gpa-17 (G Protein, Alpha subunit)
- gpa-3 (Guanine nucleotide-binding protein alpha-3 subunit)
- gpa-13 (Guanine nucleotide-binding protein alpha-13 subunit)
- gpa-1 (Guanine nucleotide-binding protein alpha-1 subunit)
- gpa-10 (Guanine nucleotide-binding protein alpha-10 subunit)
- gpa-18 (G Protein, Alpha subunit)
- gpa-12 (Guanine nucleotide-binding protein alpha-12 subunit)
- gsa-1 (Guanine nucleotide-binding protein G(s) subunit alpha)
- gpa-5 (Guanine nucleotide-binding protein alpha-5 subunit)
- egl-30 (Guanine nucleotide-binding protein subunit alpha)
- goa-1 (Guanine nucleotide-binding protein G(o) subunit alpha)
- gpa-16 (Guanine nucleotide-binding protein alpha-16 subunit)
- gpa-7 (Guanine nucleotide-binding protein alpha-7 subunit)
- gpa-6 (Guanine nucleotide-binding protein alpha-6 subunit)
- gpa-8 (Guanine nucleotide-binding protein alpha-8 subunit)
- gpa-15 (Guanine nucleotide-binding protein alpha-15 subunit)
- gpa-11 (Guanine nucleotide-binding protein alpha-11 subunit)
- gpa-14 (Guanine nucleotide-binding protein alpha-14 subunit)
- gpa-2 (Guanine nucleotide-binding protein alpha-2 subunit)
- gpa-9 (Guanine nucleotide-binding protein alpha-9 subunit)
- gpr-2 (G-protein regulator 2)
- gpa-4 (Guanine nucleotide-binding protein alpha-4 subunit)
